hsa-miR-374b-5p
Homo sapiens, Harmonizome dataset MiRTarBase microRNA Targets

Link: http://mirtarbase.mbc.nctu.edu.tw/php/detail.php?mirtid=MIRT016027
Set type: microRNA
Association: target gene-microRNA associations from low-throughput or high-throughput microRNA targeting studies
Measurement: association by data aggregation

Genes (63):
ADD3 AFF4 AFTPH ATF2 ATP6V1C1 BAMBI C1orf56 CA13 CCND1 CCNI CDKN2B CMPK1 CYSTM1 DEK EFCAB14 FAM76A FYTTD1 FZD8 GABARAPL1 GALNT7 GHITM HOXA5 HSPA13 HYCC1 IRS2
KBTBD8 LRIG3 MAP3K8 MAPK1IP1L MEX3C MIER3 MINPP1 MLLT11 MRPL19 NAA16 NKRF NRXN3 NUP153 OSTM1 PARD6B PELI1 PGS1 RANBP6 RAPH1 RASSF5 REEP3 RHOU RRS1 SEMA3C SLC11A2
SON SPTLC1 SRSF7 STRAP TACC1 TAF7 TENT2 TMEM245 TPT1 TRA2A ZBTB41 ZNF175 ZSWIM6
